Organism: Caenorhabditis elegans
Source: Alliance of Genome Resources disease annotations
Evidence codes: IEA electronic annotation

Associated genes (2):
- pat-3 (Integrin beta pat-3): implicated via orthology, IEA based on mys (Dme)
- C05D9.3 (Integrin beta epidermal growth factor-like domain-containing protein;putative integrin beta-like protein C05D9.3): implicated via orthology, IEA based on mys (Dme)

Disease: gastric diffuse adenocarcinoma
A gastric adenocarcinoma that is characterized by the presence of a diffuse infiltrate, composed of individual adenocarcinoma cells or groups of adenocarcinoma cells in a fibrous or mucoid stroma.
Identifier: DOID:6217
Synonyms: adenocarcinoma of linitis plastica type; diffuse type adenocarcinoma; diffuse type carcinoma
Parent terms: is a gastric adenocarcinoma
